Organism: Homo sapiens
Source: Enrichr library GWAS Catalog 2025
Set type: genes mapped to variants associated with a trait
Resource: https://www.ebi.ac.uk/gwas

Genes (131):
- TAOK3 (TAO kinase 3)
- OLFM4 (olfactomedin 4)
- BMS1 (BMS1 ribosome biogenesis factor)
- CCND1 (cyclin D1)
- LSAMP (limbic system associated membrane protein)
- MYH9 (myosin heavy chain 9)
- FGD6 (FYVE, RhoGEF and PH domain containing 6)
- FOXO3 (forkhead box O3)
- PDXDC1 (pyridoxal dependent decarboxylase domain containing 1)
- CBX5 (chromobox 5)
- HMCN1 (hemicentin 1)
- HHIP (hedgehog interacting protein)
- FTO (FTO alpha-ketoglutarate dependent dioxygenase)
- NUDT3 (nudix hydrolase 3)
- DLEU7 (deleted in lymphocytic leukemia 7)
- C4BPB (complement component 4 binding protein beta)
- CCSER1 (coiled-coil serine rich protein 1)
- GIPR (gastric inhibitory polypeptide receptor)
- MCFD2 (multiple coagulation factor deficiency 2, ER cargo receptor complex subunit)
- LEPR (leptin receptor)
- EPB41L1 (erythrocyte membrane protein band 4.1 like 1)
- TCF7L2 (transcription factor 7 like 2)
- ALPK2 (alpha kinase 2)
- ADCY9 (adenylate cyclase 9)
- COBLL1 (cordon-bleu WH2 repeat protein like 1)
- STXBP6 (syntaxin binding protein 6)
- ANKEF1 (ankyrin repeat and EF-hand domain containing 1)
- ZRANB3 (zinc finger RANBP2-type containing 3)
- HMGA2 (high mobility group AT-hook 2)
- EYA4 (EYA transcriptional coactivator and phosphatase 4)
- NIPA1 (NIPA magnesium transporter 1)
- ADCY3 (adenylate cyclase 3)
- ALKAL2 (ALK and LTK ligand 2)
- LIN7C (lin-7 cell polarity scaffold C)
- MC4R (melanocortin 4 receptor)
- ZMAT4 (zinc finger matrin-type 4)
- H6PD (hexose-6-phosphate dehydrogenase/glucose 1-dehydrogenase)
- ISOC1 (isochorismatase domain containing 1)
- ROBO2 (roundabout guidance receptor 2)
- RMC1 (regulator of MON1-CCZ1)
- MCM6 (minichromosome maintenance complex component 6)
- POM121L2 (POM121 transmembrane nucleoporin like 2)
- PTBP2 (polypyrimidine tract binding protein 2)
- NEGR1 (neuronal growth regulator 1)
- CADM2 (cell adhesion molecule 2)
- TTC7A (tetratricopeptide repeat domain 7A)
- ETV5 (ETS variant transcription factor 5)
- MDFIC (MyoD family inhibitor domain containing)
- TNNI3K (TNNI3 interacting kinase)
- ACOXL (acyl-CoA oxidase like)
- RBM26 (RNA binding motif protein 26)
- ZFAT (zinc finger and AT-hook domain containing)
- PPP1R1A (protein phosphatase 1 regulatory inhibitor subunit 1A)
- SBK1 (SH3 domain binding kinase 1)
- MACROD2 (mono-ADP ribosylhydrolase 2)
- NRG3 (neuregulin 3)
- ELAPOR2 (endosome-lysosome associated apoptosis and autophagy regulator family member 2)
- ATXN10 (ataxin 10)
- TFDP2 (transcription factor Dp-2)
- GNPDA2 (glucosamine-6-phosphate deaminase 2)
- ZC3H4 (zinc finger CCCH-type containing 4)
- SENP2 (SUMO specific peptidase 2)
- SFMBT1 (Scm like with four mbt domains 1)
- GNAT2 (G protein subunit alpha transducin 2)
- SUCLG2 (succinate-CoA ligase GDP-forming subunit beta)
- PLXND1 (plexin D1)
- TOP2A (DNA topoisomerase II alpha)
- FHIT (fragile histidine triad diadenosine triphosphatase)
- GIPC2 (GIPC PDZ domain containing family member 2)
- TXNDC2 (thioredoxin domain containing 2)
- BLTP3A (bridge-like lipid transfer protein family member 3A)
- ADARB2 (adenosine deaminase RNA specific B2 (inactive))
- SHANK2 (SH3 and multiple ankyrin repeat domains 2)
- GDF5 (growth differentiation factor 5)
- SOX11 (SRY-box transcription factor 11)
- LTN1 (listerin E3 ubiquitin protein ligase 1)
- BDNF (brain derived neurotrophic factor)
- ZNF282 (zinc finger protein 282)
- LY86 (lymphocyte antigen 86)
- FOXO6 (forkhead box O6)
- GPRC5B (G protein-coupled receptor class C group 5 member B)
- SEC16B (SEC16 homolog B, endoplasmic reticulum export factor)
- STX1B (syntaxin 1B)
- TTC39B (tetratricopeptide repeat domain 39B)
- ZNF143 (zinc finger protein 143)
- TMEM154 (transmembrane protein 154)
- PLSCR2 (phospholipid scramblase 2)
- NF1 (neurofibromin 1)
- ATP2A1 (ATPase sarcoplasmic/endoplasmic reticulum Ca2+ transporting 1)
- PTPRT (protein tyrosine phosphatase receptor type T)
- PRKD1 (protein kinase D1)
- ARIH2 (ariadne RBR E3 ubiquitin protein ligase 2)
- TAFA2 (TAFA chemokine like family member 2)
- CYP17A1 (cytochrome P450 family 17 subfamily A member 1)
- GNA12 (G protein subunit alpha 12)
- INTS6L (integrator complex subunit 6 like)
- TMEM18 (transmembrane protein 18)
- RAI1 (retinoic acid induced 1)
- NRXN3 (neurexin 3)
- ANAPC10 (anaphase promoting complex subunit 10)
- ADAMTS9 (ADAM metallopeptidase with thrombospondin type 1 motif 9)
- CLIP1 (CAP-Gly domain containing linker protein 1)
- POC5 (POC5 centriolar protein)
- TFAP2B (transcription factor AP-2 beta)
- LYPLAL1 (lysophospholipase like 1)
- ZBTB38 (zinc finger and BTB domain containing 38)
- DMWD (DM1 locus, WD repeat containing)
- FAF1 (Fas associated factor 1)
- DHX37 (DEAH-box helicase 37)
- CALCR (calcitonin receptor)
- SFPQ (splicing factor proline and glutamine rich)
- L3MBTL3 (L3MBTL histone methyl-lysine binding protein 3)
- MXRA5 (matrix remodeling associated 5)
- OPTC (opticin)
- CCDC92 (coiled-coil domain containing 92)
- RSPO3 (R-spondin 3)
- ZZZ3 (zinc finger ZZ-type containing 3)
- MYEOV (myeloma overexpressed)
- PLEKHM1 (pleckstrin homology and RUN domain containing M1)
- BRINP1 (BMP/retinoic acid inducible neural specific 1)
- KLF14 (KLF transcription factor 14)
- MAPK8IP2 (mitogen-activated protein kinase 8 interacting protein 2)
- GRB14 (growth factor receptor bound protein 14)
- KIRREL3 (kirre like nephrin family adhesion molecule 3)
- GPSM3 (G protein signaling modulator 3)
- SLC39A13 (solute carrier family 39 member 13)
- NFIC (nuclear factor I C)
- BTN3A2 (butyrophilin subfamily 3 member A2)
- ADAMTSL3 (ADAMTS like 3)
- DPP10 (dipeptidyl peptidase like 10)
- FAIM2 (Fas apoptotic inhibitory molecule 2)

Gene set: HIP CIRCUMFERENCE
